increased pathogen survival
Caenorhabditis elegans, WormBase phenotype annotations

Pathogens internally associated with the animal exhibit an increase in survival compared to control animals.

Identifier: WBPhenotype:0001916
Parent terms: is a pathogen load variant

Genes whose perturbation gives this phenotype (3):
- spp-5 (Saposin B-type domain-containing protein): (RNAi) WBPaper00035289
- nasp-1 (Protein NASP homolog 1): (allele) WBPaper00044013
- bec-1 (Beclin homolog): (RNAi) WBPaper00035076
